# mitotic G1/S transition checkpoint signaling

Organism: Gallus gallus
Source: Gene Ontology annotations
Aspect: biological process
Evidence codes: IBA biological aspect of ancestor

A cell cycle checkpoint that detects and negatively regulates progression from G1 to S phase as part of a mitotic cell cycle.

Genes annotated directly (1):
- PLK3 (polo like kinase 3): involved in, IBA

Further genes annotated to more specific terms (8):
WAC CCND1 FBXO31 RPS27L PRKDC SDE2 RPA2 RFWD3

Identifier: GO:0044819
Synonyms: mitotic G1/S transition checkpoint
Parent terms: is a mitotic cell cycle checkpoint signaling; is a negative regulation of G1/S transition of mitotic cell cycle
Child terms with annotated genes: mitotic G1 DNA damage checkpoint signaling (8)
